Organism: Mus musculus
Source: miEAA, GO Annotations indirect mature

microRNAs (2):
mmu-miR-9-5p, mmu-miR-324-3p

microRNA set: positive regulation of adenylate cyclase-activating adrenergic receptor signaling pathway involved in heart process (GO:0140196)
